Organism: Homo sapiens
Source: Harmonizome dataset CTD Gene-Chemical Interactions
Set type: chemical
Association: gene-chemical associations by manual literature curation
Measurement: association by literature curation

Genes (11):
ALPL, BCL2, FUT8, GAD1, GAD2, GH1, NRIP1, PDXK, POMC, PPARA, PRL

Set: Pyridoxal Phosphate
Link: http://ctdbase.org/detail.go?type=chem&acc=D011732
